UDP-glucose transmembrane transport
Homo sapiens, Gene Ontology annotations

The process in which UDP-glucose is transported across a membrane.

Identifier: GO:0015786
Parent terms: is a pyrimidine nucleotide-sugar transmembrane transport
Aspect: biological process
Evidence codes: IBA biological aspect of ancestor; IDA direct assay; IEA electronic annotation

Genes annotated directly (3):
- SLC35H1 (solute carrier family 35 member H1): involved in, IBA
- SLC35B1 (solute carrier family 35 member B1): involved in, IEA
- SLC35D3 (solute carrier family 35 member D3): involved in, IDA PMID:34269178; IEA
